Compound: PD187744
Species: Homo sapiens
Database: Probes & Drugs

Targets (11):
- HDAC4 (histone deacetylase 4): biochemical pActivity 5.78
- HDAC2 (histone deacetylase 2): biochemical pActivity 5.78
- HDAC10 (histone deacetylase 10): biochemical pActivity 5.78
- HDAC9 (histone deacetylase 9): biochemical pActivity 5.78
- HDAC6 (histone deacetylase 6): biochemical pActivity 5.78
- HDAC3 (histone deacetylase 3): biochemical pActivity 5.78
- HDAC7 (histone deacetylase 7): biochemical pActivity 5.78
- HDAC11 (histone deacetylase 11): biochemical pActivity 5.78
- HDAC8 (histone deacetylase 8): biochemical pActivity 5.78
- HDAC5 (histone deacetylase 5): biochemical pActivity 5.78
- HDAC1 (histone deacetylase 1): biochemical pActivity 5.78
